Relations of Homo sapiens IL6R in curated interaction databases, through Pathway Commons

IL6R interacts with ADRB2 (BioGRID) [PMID 24561123]; CETN2 (IntAct/BioGRID) [PMID 28514442, 33961781]; CNTF (BioGRID/HPRD) [PMID 1281789, 12643274]; COPRS (IntAct/BioGRID) [PMID 28514442, 33961781]; CRYZL1 (IntAct/BioGRID) [PMID 28514442, 33961781]; ERAP1 (IntAct/HPRD) [PMID 12748171]; FAAP100 (IntAct/BioGRID) [PMID 28514442]; FANCB (IntAct/BioGRID) [PMID 28514442, 33961781]; FANCL (IntAct/BioGRID) [PMID 28514442, 33961781]; FBXO2 (BioGRID) [PMID 32549792]; FERRY3 (IntAct/BioGRID) [PMID 28514442, 33961781]; GATD1 (BioGRID) [PMID 33961781]; HNRNPL (BioGRID) [PMID 28611215]; IL6 (BIND/IntAct/DIP/BioGRID/HPRD) [PMID 2261637, 2788034, 7744001, 7893704, 8325898, 8635575 and 14 more]; IL6ST (BIND/IntAct/BioGRID/HPRD) [PMID 2261637, 2788034, 9295319, 9694899, 10427501, 11238858 and 5 more]; JAK1 (IntAct) [PMID 11557047]; MAGI1 (HPRD) [PMID 9169421]; MID1 (IntAct/BioGRID) [PMID 28514442, 33961781]; PPP1R21 (IntAct/BioGRID) [PMID 28514442, 33961781]; PSMD9 (IntAct) [PMID 25009770]; SGTB (IntAct/BioGRID) [PMID 32296183]; SORL1 (IntAct) [PMID 28265003]; SRC (HPRD) [PMID 10462375]; STAT3 (BioGRID/HPRD) [PMID 10982829]; TBCK (IntAct/BioGRID) [PMID 28514442, 33961781].
IL6R interacts with WWP1 (HPRD) [PMID 9169421]; WWP2 (HPRD) [PMID 9169421].